Colon_Watanabe06_33genes
Homo sapiens, GeneSigDB

Table 1. List of 33 discriminating genes between responder and nonresponder to preoperative radiotherapy

Tissue: Colon
Study organism: Human
Platform: affy_HG-U95Av2
Source paper: PMID 16585155, Table11

Genes (29):
AC104304.1, ATG12, ATP1A1, CHIT1, COL17A1, COL1A2, COL3A1, COL5A2, DUSP3, FLNA, GPX2, HRH1, ITGA1, KRT20, LGALS1, LUM, NID2, PCK1, POU2AF1, PPID, PPP1R12A, PROM1, RP11-613E4.3, RSRP1, TBCC,
THBS2, TYRO3, WDR1, Z82188.1
